Organism: Homo sapiens
Source: Harmonizome dataset COSMIC Cell Line Gene CNV Profiles
Set type: cell line
Association: gene-cell line associations by copy number variation of gene across cell lines
Measurement: copy number variation by microarray

High copy number (525):
ALKAL1, NPBWR1, ATP6V1H, CHCHD7, XKR4, TGS1, SDR16C5, SBF1P1, PENK, TMEM68, RB1CC1, CYP7B1, DNAJC5B, PDE7A, MTFR1, OPRK1, ARMC1, MOS, LYN, SNORD54, SOX17, TCEA1, PLAG1, LINC00251, MRPL15,
BHLHE22, RPS20, TRIM55, LOC401463, LYPLA1, CRH, RGS20, RP1, ADHFE1, PPP1R42, YTHDF3, COPS5, TCF24, SNHG6, PREX2, MCMDC2, MYBL1, VCPIP1, LINC00293, CA8, SNORD87, SGK3, CSPP1, RRS1, ARC,
MIR124-2, ARFGEF1, RAB2A, ADGRB1, C8orf44, PTTG3P, VXN, C8orf44-SGK3, CEBPD, GGH, MROH6, MAFA, PYCR3, PRKDC, MIR4664, RHPN1, GFUS, NKAIN3, FSBP, TTPA, RHPN1-AS1, PSCA, ZNF707, MCM4, MIR4472-1,
SLURP1, LINC02878, MAPK15, LYNX1, ZC3H3, LINC00051, SACK1H, CCDC166, THEM6, RAD54B, EEF1D, GEM, TIGD5, JRK, LOC100288181, LY6D, TSNARE1, GSDMD, LYPD2, LOC100287846, LOC286189, LOC100505718, LY6K, RPL30, ZFP41,
NIPAL2, POP1, C8orf34, ZNF623, PRDM14, GML, SNORA72, GPIHBP1, CYP11B1, PUF60, GLI4, LAPTM4B, MIR378D2, PDP1, VIRMA, NRBP2, EPPK1, ZNF696, MIR937, CDH17, TOP1MT, SCRIB, RIDA, MIR661, CLVS1,
RNF19A, MROH5, SULF1, ZNF7, LY6E-DT, ARHGAP39, SPAG1, ZNF34, GPT, LRRC24, CIBAR1, LOC100130298, CDC42P3, COMMD5, RBM12B, ZNF252P-AS1, SLCO5A1, LY6E, RBM12B-AS1, SLC33A2, CIBAR1-DT, MTDH, ZNF517, C8orf82, PPP1R16A,
PTP4A3, ZNF250, POLR2K, TMED10P1, LRRC14, ZNF16, RECQL4, RPL8, LY6S-AS1, TMEM67, ZNF251, LOC100288748, SLEAR, ZNF252P, KCNS2, SLC39A4, MIR1234, YWHAZ, TRAM1, LOC286190, CPSF1, SLC52A2, TONSL, VPS28, PARP10,
MIR939, INTS8, TMEM70, LY6H, PABPC1, RGS22, MIR3151, SNX31, STK3, UBE2W, FBXO43, GPR20, ASPH, BAALC, ANKRD46, PLEC, LY96, FZD6, CATSPERQ, LACTB2, SCRT1, FBXL6, ESRP1, ADCK5, TSPYL5,
KIFC2, MIR4471, FOXH1, MIR4470, TRIQK, XKR9, LINC02906, DPY19L4, COX6C, ZFTRAF1, ELOC, NCOA2, OSR2, STAU2-AS1, EYA1, CCNE2, PTDSS1, TP53INP1, RDH10, SDC2, TERF1, SBSPON, KLF10, MIR875, MIR3150A,
LOC100500773, MSC, RPL7, STAU2, CPQ, PLEKHF2, RUNX1T1, FLJ46284, GDF6, CPNE3, ZNF706, PI15, LOC392232, TRPA1, MIR599, NDUFAF6, RIPK2, UQCRB, SLC25A32, CTHRC1, ATP6V1C1, MIR3150B, FLJ39080, LOC100130301, SLC7A13,
OTUD6B, MIR4661, OSGIN2, KCNB2, JPH1, MIR2052, HNF4G, NACA4P, PEX2, NCALD, REXO1L2P, CFAP418, MIR5680, WWP1, ZFHX4-AS1, GDAP1, CNGB3, AZIN1, DCAF13, RRM2B, ZFHX4, PSKH2, MIR5681A, SLC45A4, ATP6V0D2,
UBR5, RMDN1, MIR5681B, CALB1, NBN, ODF1, PIP4P2, SLC26A7, VPS13B, DECR1, DCAF4L2, LINC00534, GRHL2, CNBD1, CHRAC1, DPYS, SLC10A5, IMPA1, ZC2HC1A, IL7, DCSTAMP, LOC101241902, ZFAND1, LRP12, SNX16,
PKIA, DENND3, CHMP4C, STMN2, HEY1, FABP9, PMP2, MRPS28, AGO2, FABP4, FABP5, FABP12, RSPO2, ZBTB10, TPD52, KCNK9, RIMS2, PAG1, SYBU, MIR5708, ENY2, EIF3E, NUDCD1, EMC2, TRAPPC9,
TRHR, PKHD1L1, ZNF704, EBAG9, PTK2, TMEM74, KCNV1, ZFPM2, COL22A1, ANGPT1, ABRA, OXR1, FAM135B, MIR30B, MIR30D, ZFAT-AS1, RAD21-AS1, ST3GAL1, RAD21, UTP23, LOC286094, KHDRBS3, MIR3610, ZFAT, AARD,
EIF3H, LINC00536, HHLA1, SLC30A8, MED30, COLEC10, MAL2, EFR3A, OC90, TNFRSF11B, CCN3, TAF2, ENPP2, DSCC1, SAMD12-AS1, MIR5194, ASAP1-IT1, EXT1, ASAP1, CYRIB, ADCY8, DERL1, SAMD12, SACK1A, SACK1A-AS1,
ZHX2, GSDMC, C8orf76, DEPTOR, MIR4663, KLHL38, RNF139, ZHX1, ATAD2, SNTB1, HAS2, MTBP, NTAQ1, TYW2, HAS2-AS1, FBXO32, ANXA13, MTSS1, TMEM65, NDUFB9, TATDN1, COL14A1, FAM91A1, MRPL13, FER1L6-AS1,
ZNF572, SNORA31, FER1L6, SQLE, WASHC5, NSMCE2, TRIB1, CCDC26, LINC00861, SNORA25, LRATD2, AP3M2, PLAT, IKBKB, SLC20A2, SMIM19, DKK4, VDAC3, NKX6-3, POLB, KAT6A, LINC00588, ST18, LOC100507651, PCMTD1,
LOC286177, BPNT2, CHRNB3, PXDNL, CHRNA6, CPA6, RNF170, MIR4469, THAP1, CLXN, NSMAF, TOX, SDCBP, KCNU1, UBE2V2, FAM110B, PCAT1, HOOK3, FNTA, POTEA, HGSNAT, UBXN2B, CYP7A1, MATN2, SNTG1,
C8orf33, CYP11B2, PPDPFL, CHD7, MROH1, MAF1, WDR97, GPAA1, BOP1, GRINA, SPATC1, SNAI2, CYC1, DGAT1, OPLAH, SHARPIN, HSF1, EXOSC4, MIR1206, LSM1, LOC100132891, LRRC69, CA3, CA2, RBIS,
BAG4, E2F5, CRISPLD1, STAR, MIR1207, MIR1205, MIR1208, FGFR1, MMP16, CA13, CA1, NECAB1, ASH2L, LRRCC1, EIF4EBP1, TMEM64, PLPP5, LETM2, NSD3, RAB11FIP1, PLPBP, DDHD2, LOC728024, ADRB3, BRF2,
ERLIN2, ZNF703, ADGRA2, SNORD77, RALYL, GOT1L1, SNORA51, LINC02912, CCAT1, NDRG1, POU5F1B, MIR2053, CCN4, SLA, HPYR1, DNAAF11, CSMD3, PHF20L1, TMEM71, TRPS1, TG, KCNQ3, SNORD112, MIR1204, PVT1

Low copy number (14):
ANK1, TRGC2, FAM90A10, FAM90A7, SPAG11A, DEFB107B, DEFB105A, ADAM6, TARP, SPAG11B, DEFB106A, DEFB104B, DEFB103A, CNTNAP3B

Set: BV-173
